GO term: lipid oxidation
Species: Mus musculus
Database: Gene Ontology annotations
Description: The removal of one or more electrons from a lipid, with or without the concomitant removal of a proton or protons, by reaction with an electron-accepting substance, by addition of oxygen or by removal of hydrogen.
Identifier: GO:0034440
Parent terms: is a lipid modification
Child terms with annotated genes: fatty acid oxidation (88); lipoprotein lipid oxidation (1)
Aspect: biological process
Evidence codes: IBA biological aspect of ancestor; IEA electronic annotation; IMP mutant phenotype; ISO sequence orthology

Genes annotated directly (4):
- Blvra (biliverdin reductase A): acts upstream of or within, IMP (occurs in liver) PMID:34610553
- Pla2g7 (phospholipase A2, group VII (platelet-activating factor acetylhydrolase, plasma)): involved in, IEA; ISO
- Abcg2 (ATP binding cassette subfamily G member 2 (Junior blood group)): acts upstream of or within, IMP (occurs in brain) PMID:22578166
- Aloxe3 (arachidonate lipoxygenase 3): involved in, IEA

Genes annotated directly: involved in, IEA; IBA (6):
Alox12e Alox15 Alox5 Alox8 Alox12 Alox12b

Further genes annotated to more specific terms (87):
- Echdc2 (enoyl Coenzyme A hydratase domain containing 2)
- Cyp4f18 (cytochrome P450, family 4, subfamily f, polypeptide 18)
- Abcd4 (ATP-binding cassette, sub-family D member 4)
- Slc25a17 (solute carrier family 25 (mitochondrial carrier, peroxisomal membrane protein), member 17)
- Decr1 (2,4-dienoyl CoA reductase 1, mitochondrial)
- Pex7 (peroxisomal biogenesis factor 7)
- Acad10 (acyl-Coenzyme A dehydrogenase family, member 10)
- Etfa (electron transferring flavoprotein, alpha polypeptide)
- Abcd2 (ATP-binding cassette, sub-family D member 2)
- Cyp4v3 (cytochrome P450, family 4, subfamily v, polypeptide 3)
- Acad11 (acyl-Coenzyme A dehydrogenase family, member 11)
- Adh4 (alcohol dehydrogenase 4 (class II), pi polypeptide)
- Acat1 (acetyl-Coenzyme A acetyltransferase 1)
- Pex5 (peroxisomal biogenesis factor 5)
- Acoxl (acyl-Coenzyme A oxidase-like)
- Pex13 (peroxisomal biogenesis factor 13)
- Acsbg2 (acyl-CoA synthetase bubblegum family member 2)
- Adipor2 (adiponectin receptor 2)
- Eci3 (enoyl-Coenzyme A delta isomerase 3)
- Hsd17b10 (hydroxysteroid (17-beta) dehydrogenase 10)
- Acadm (acyl-Coenzyme A dehydrogenase, medium chain)
- Acox1 (acyl-Coenzyme A oxidase 1, palmitoyl)
- Acad12 (acyl-Coenzyme A dehydrogenase family, member 12)
- Hacl2 (2-hydroxyacyl-CoA lyase 2)
- Acaa1b (acetyl-Coenzyme A acyltransferase 1B)
- Cp (ceruloplasmin)
- Adipor1 (adiponectin receptor 1)
- Adipoq (adiponectin, C1Q and collagen domain containing)
- Echs1 (enoyl Coenzyme A hydratase, short chain, 1, mitochondrial)
- Echdc1 (enoyl Coenzyme A hydratase domain containing 1)
- Scp2 (sterol carrier protein 2, liver)
- Pparg (peroxisome proliferator activated receptor gamma)
- Hacl1 (2-hydroxyacyl-CoA lyase 1)
- Auh (AU RNA binding protein/enoyl-coenzyme A hydratase)
- Crat (carnitine acetyltransferase)
- Adh5 (alcohol dehydrogenase 5 (class III), chi polypeptide)
- Acadl (acyl-Coenzyme A dehydrogenase, long-chain)
- Mlycd (malonyl-CoA decarboxylase)
- Hsd17b4 (hydroxysteroid (17-beta) dehydrogenase 4)
- Fabp1 (fatty acid binding protein 1, liver)
- Cyp4f15 (cytochrome P450, family 4, subfamily f, polypeptide 15)
- Bdh2 (3-hydroxybutyrate dehydrogenase, type 2)
- Slc27a2 (solute carrier family 27 (fatty acid transporter), member 2)
- Phyh (phytanoyl-CoA hydroxylase)
- Ehhadh (enoyl-Coenzyme A, hydratase/3-hydroxyacyl Coenzyme A dehydrogenase)
- Cpt1a (carnitine palmitoyltransferase 1a, liver)
- Ppara (peroxisome proliferator activated receptor alpha)
- Ech1 (enoyl coenzyme A hydratase 1, peroxisomal)
- Lep (leptin)
- Abcd3 (ATP-binding cassette, sub-family D member 3)
- Eci2 (enoyl-Coenzyme A delta isomerase 2)
- Cpt1b (carnitine palmitoyltransferase 1b, muscle)
- Crot (carnitine O-octanoyltransferase)
- Mapk14 (mitogen-activated protein kinase 14)
- Hadh (hydroxyacyl-Coenzyme A dehydrogenase)
- Etfb (electron transferring flavoprotein, beta polypeptide)
- C1qtnf9 (C1q and tumor necrosis factor related protein 9)
- Eci1 (enoyl-Coenzyme A delta isomerase 1)
- Hao1 (hydroxyacid oxidase 1, liver)
- Prkaa1 (protein kinase, AMP-activated, alpha 1 catalytic subunit)
- Hadhb (hydroxyacyl-CoA dehydrogenase trifunctional multienzyme complex subunit beta)
- Mtln (mitoregulin)
- Cygb (cytoglobin)
- Abcd1 (ATP-binding cassette, sub-family D member 1)
- Por (cytochrome p450 oxidoreductase)
- Ppard (peroxisome proliferator activator receptor delta)
- Acox2 (acyl-Coenzyme A oxidase 2, branched chain)
- Pex2 (peroxisomal biogenesis factor 2)
- Acaa1a (acetyl-Coenzyme A acyltransferase 1A)
- Samd1 (sterile alpha motif domain containing 1)
- Acox3 (acyl-Coenzyme A oxidase 3, pristanoyl)
- Cd36 (CD36 molecule)
- Acaa2 (acetyl-CoA acyltransferase 2)
- Abcc9 (ATP-binding cassette, sub-family C member 9)
- Acadvl (acyl-Coenzyme A dehydrogenase, very long chain)
- Ivd (isovaleryl coenzyme A dehydrogenase)
- Cpt2 (carnitine palmitoyltransferase 2)
- Etfdh (electron transferring flavoprotein, dehydrogenase)
- Aldh1l2 (aldehyde dehydrogenase 1 family, member L2)
- Hao2 (hydroxyacid oxidase 2)
- Acads (acyl-Coenzyme A dehydrogenase, short chain)
- Hadha (hydroxyacyl-CoA dehydrogenase trifunctional multienzyme complex subunit alpha)
- Adh7 (alcohol dehydrogenase 7 (class IV), mu or sigma polypeptide)
- Gcdh (glutaryl-Coenzyme A dehydrogenase)
- Cyp4b1 (cytochrome P450, family 4, subfamily b, polypeptide 1)
- Sesn2 (sestrin 2)
- Acacb (acetyl-Coenzyme A carboxylase beta)
